Coffin-Siris syndrome 7
Drosophila melanogaster, Alliance of Genome Resources disease annotations

A Coffin-Siris syndrome characterized by global developmental delay with mild to moderate intellectual disability, speech impairment, behavioral abnormalities, poor overall growth, coarse facial features, and hypoplastic fifth toenails that has material basis in heterozygous mutation in the DPF2 gene on chromosome 11q13.1.

Identifier: DOID:0112369
Synonyms: CSS7
Parent terms: is a Coffin-Siris syndrome
Evidence codes: IEA electronic annotation

Associated genes (1):
- d4 (d4): implicated via orthology, IEA based on DPF2 (Hsa)
